Relations of Homo sapiens TRIM31 in curated interaction databases, through Pathway Commons

TRIM31 interacts with ACTA1 (BioGRID) [PMID 34650049]; ACTB (BioGRID) [PMID 34650049]; ADH7 (BioGRID) [PMID 34650049]; AGO2 (BioGRID) [PMID 34650049]; AHSA1 (BioGRID) [PMID 34650049]; AIFM1 (BioGRID) [PMID 34650049]; AKAP8 (BioGRID) [PMID 34650049]; AKAP8L (BioGRID) [PMID 34650049]; ALB (BioGRID) [PMID 34650049]; ALYREF (BioGRID) [PMID 34650049]; AP2B1 (BioGRID) [PMID 34650049]; ARFGAP1 (BioGRID) [PMID 34650049]; ASPH (BioGRID) [PMID 34650049]; ATF1 (BioGRID) [PMID 34650049]; ATP1A1 (BioGRID) [PMID 34650049]; ATP5F1A (BioGRID) [PMID 34650049]; ATP5F1B (BioGRID) [PMID 34650049]; ATP5MF-PTCD1 (BioGRID) [PMID 34650049]; ATP5PO (BioGRID) [PMID 34650049]; BAG4 (BioGRID) [PMID 34650049]; BANF1 (BioGRID) [PMID 34650049]; BSG (BioGRID) [PMID 34650049]; BUB3 (BioGRID) [PMID 34650049]; C1orf35 (BioGRID) [PMID 34650049]; C4A (BioGRID) [PMID 34650049].
TRIM31 interacts with C4B (BioGRID) [PMID 34650049]; C4B_2 (BioGRID) [PMID 34650049]; CAD (BioGRID) [PMID 34650049]; CALCOCO2 (BioGRID) [PMID 27216961]; CALU (BioGRID) [PMID 34650049]; CAPRIN1 (BioGRID) [PMID 34650049]; CCT4 (BioGRID) [PMID 34650049]; CCT6A (IntAct/BioGRID) [PMID 32296183]; CD59 (BioGRID) [PMID 34650049]; CDC5L (BioGRID) [PMID 34650049]; CFI (BioGRID) [PMID 34650049]; CFL1 (BioGRID) [PMID 34650049]; CFLAR (BioGRID) [PMID 33469115]; CNBP (BioGRID) [PMID 34650049]; CNN2 (BioGRID) [PMID 34650049]; CNN3 (BioGRID) [PMID 34650049]; CNP (BioGRID) [PMID 34650049]; COL1A1 (BioGRID) [PMID 34650049]; COPA (BioGRID) [PMID 34650049]; CP (BioGRID) [PMID 34650049]; CPSF6 (BioGRID) [PMID 34650049]; CPSF7 (BioGRID) [PMID 34650049]; CTNND1 (BioGRID) [PMID 34650049]; CTTN (BioGRID) [PMID 34650049]; DARS1 (BioGRID) [PMID 34650049].
TRIM31 interacts with DDX1 (BioGRID) [PMID 34650049]; DDX17 (BioGRID) [PMID 34650049]; DDX18 (BioGRID) [PMID 34650049]; DDX21 (BioGRID) [PMID 34650049]; DDX3X (BioGRID) [PMID 34650049]; DDX5 (BioGRID) [PMID 34650049]; DDX6 (BioGRID) [PMID 34650049]; DHX15 (BioGRID) [PMID 34650049]; DHX30 (BioGRID) [PMID 34650049]; DHX36 (BioGRID) [PMID 34650049]; DHX9 (BioGRID) [PMID 34650049]; DICER1 (BioGRID) [PMID 34650049]; DNAJC13 (BioGRID) [PMID 34650049]; DRG1 (BioGRID) [PMID 34650049]; DSG2 (BioGRID) [PMID 34650049]; ECM1 (BioGRID) [PMID 34650049]; EEF1G (BioGRID) [PMID 34650049]; EEF2 (BioGRID) [PMID 34650049]; EID3 (BioGRID) [PMID 25590999]; EIF2AK2 (BioGRID) [PMID 34650049]; EIF2S1 (BioGRID) [PMID 34650049]; EIF2S2 (BioGRID) [PMID 34650049]; EIF2S3 (BioGRID) [PMID 34650049]; EIF4A2 (BioGRID) [PMID 34650049]; EIF4A3 (BioGRID) [PMID 34650049].
TRIM31 interacts with EIF5B (BioGRID) [PMID 34650049]; ELAVL1 (BioGRID) [PMID 34650049]; EMD (BioGRID) [PMID 34650049]; EPRS1 (BioGRID) [PMID 34650049]; ERH (BioGRID) [PMID 34650049]; EWSR1 (BioGRID) [PMID 34650049]; EYA4 (BioGRID) [PMID 34650049]; F2 (BioGRID) [PMID 34650049]; FAM120A (BioGRID) [PMID 34650049]; FAM199X (BioGRID) [PMID 34650049]; FAM98A (BioGRID) [PMID 34650049]; FBL (BioGRID) [PMID 34650049]; FGB (BioGRID) [PMID 34650049]; FGG (BioGRID) [PMID 34650049]; FLOT1 (BioGRID) [PMID 34650049]; FMR1 (BioGRID) [PMID 34650049]; FN1 (BioGRID) [PMID 34650049]; FTSJ3 (BioGRID) [PMID 34650049]; FUBP1 (BioGRID) [PMID 34650049]; FUS (BioGRID) [PMID 34650049]; FXR1 (BioGRID) [PMID 34650049]; FXR2 (BioGRID) [PMID 34650049]; G3BP2 (BioGRID) [PMID 34650049]; GAPDH (BioGRID) [PMID 34650049]; GIGYF2 (BioGRID) [PMID 34650049].
TRIM31 interacts with GNAI3 (BioGRID) [PMID 34650049]; GNB1 (BioGRID) [PMID 34650049]; GNB2 (BioGRID) [PMID 34650049]; GNG12 (BioGRID) [PMID 34650049]; GNL3 (BioGRID) [PMID 34650049]; GPRASP2 (BioGRID) [PMID 34650049]; GRWD1 (BioGRID) [PMID 34650049]; GSPT2 (BioGRID) [PMID 34650049]; GTPBP1 (BioGRID) [PMID 34650049]; H1-2 (BioGRID) [PMID 34650049]; H2AC14 (BioGRID) [PMID 34650049]; H2BC15 (BioGRID) [PMID 34650049]; H3-3A (BioGRID) [PMID 34650049]; H3-3B (BioGRID) [PMID 34650049]; H4C1 (BioGRID) [PMID 34650049]; H4C11 (BioGRID) [PMID 34650049]; H4C12 (BioGRID) [PMID 34650049]; H4C13 (BioGRID) [PMID 34650049]; H4C14 (BioGRID) [PMID 34650049]; H4C15 (BioGRID) [PMID 34650049]; H4C16 (BioGRID) [PMID 34650049]; H4C2 (BioGRID) [PMID 34650049]; H4C3 (BioGRID) [PMID 34650049]; H4C4 (BioGRID) [PMID 34650049]; H4C5 (BioGRID) [PMID 34650049].
TRIM31 interacts with H4C6 (BioGRID) [PMID 34650049]; H4C8 (BioGRID) [PMID 34650049]; H4C9 (BioGRID) [PMID 34650049]; HGF (BioGRID) [PMID 34650049]; HLA-B (BioGRID) [PMID 34650049]; HNF4A (BIND) [PMID 14988562]; HNRNPA0 (BioGRID) [PMID 34650049]; HNRNPA1 (BioGRID) [PMID 34650049]; HNRNPA2B1 (BioGRID) [PMID 34650049]; HNRNPA3 (BioGRID) [PMID 34650049]; HNRNPAB (BioGRID) [PMID 34650049]; HNRNPC (BioGRID) [PMID 34650049]; HNRNPD (BioGRID) [PMID 34650049]; HNRNPDL (BioGRID) [PMID 34650049]; HNRNPF (BioGRID) [PMID 34650049]; HNRNPH1 (BioGRID) [PMID 34650049]; HNRNPH2 (BioGRID) [PMID 34650049]; HNRNPH3 (BioGRID) [PMID 34650049]; HNRNPK (BioGRID) [PMID 34650049]; HNRNPL (BioGRID) [PMID 34650049]; HNRNPM (BioGRID) [PMID 34650049]; HNRNPR (BioGRID) [PMID 34650049]; HNRNPU (BioGRID) [PMID 34650049]; HNRNPUL1 (BioGRID) [PMID 34650049]; HNRNPUL2 (BioGRID) [PMID 34650049].
TRIM31 interacts with HOXA10 (BioGRID) [PMID 34650049]; HOXA3 (BioGRID) [PMID 34650049]; HSP90AB1 (BioGRID) [PMID 34650049]; HSP90AB2P (BioGRID) [PMID 34650049]; HSPA1A (BioGRID) [PMID 34650049]; HSPA1B (BioGRID) [PMID 34650049]; HSPA5 (BioGRID) [PMID 34650049]; HSPA6 (BioGRID) [PMID 34650049]; HSPA7 (BioGRID) [PMID 34650049]; HSPA8 (BioGRID) [PMID 34650049]; HSPA9 (BioGRID) [PMID 34650049]; HSPD1 (BioGRID) [PMID 34650049]; IGF2 (BioGRID) [PMID 34650049]; IGF2BP1 (BioGRID) [PMID 34650049]; IGF2BP2 (BioGRID) [PMID 34650049]; IGF2BP3 (BioGRID) [PMID 34650049]; IGKV4-1 (BioGRID) [PMID 34650049]; IGLL5 (BioGRID) [PMID 34650049]; IKBKG (IntAct/BioGRID) [PMID 20211142]; ILF2 (BioGRID) [PMID 34650049]; ILF3 (BioGRID) [PMID 34650049]; JUP (BioGRID) [PMID 34650049]; KCTD19 (BioGRID) [PMID 34650049]; KHDRBS1 (BioGRID) [PMID 34650049]; KHDRBS3 (BioGRID) [PMID 34650049].
TRIM31 interacts with KHSRP (BioGRID) [PMID 34650049]; KPNA2 (BioGRID) [PMID 34650049]; KRT1 (BioGRID) [PMID 34650049]; KRT10 (BioGRID) [PMID 34650049]; KRT14 (BioGRID) [PMID 34650049]; KRT2 (BioGRID) [PMID 34650049]; KRT5 (BioGRID) [PMID 34650049]; KRT72 (BioGRID) [PMID 34650049]; KRT9 (BioGRID) [PMID 34650049]; LARP1 (BioGRID) [PMID 34650049]; LARP4 (BioGRID) [PMID 34650049]; LMNB1 (BioGRID) [PMID 34650049]; LRRC59 (BioGRID) [PMID 34650049]; LUC7L3 (BioGRID) [PMID 34650049]; LYAR (BioGRID) [PMID 34650049]; MAGEA1 (IntAct/BioGRID/HPRD) [PMID 16189514, 25416956, 25590999]; MAGEA2 (BioGRID) [PMID 25416956]; MAGEA2B (BioGRID) [PMID 25416956]; MAGEE2 (BioGRID) [PMID 25590999]; MAGOHB (BioGRID) [PMID 34650049]; MAIP1 (BioGRID) [PMID 34650049]; MAP3K7 (BioGRID) [PMID 33016203, 34584221, 35429173]; MATR3 (BioGRID) [PMID 34650049]; MAVS (BioGRID) [PMID 27992402, 31304625, 32511263, 34016972, 34239064]; MAZ (BioGRID) [PMID 34650049].
TRIM31 interacts with MCM3 (BioGRID) [PMID 34650049]; MKRN3 (IntAct/BioGRID) [PMID 22493164]; MNAT1 (IntAct/BioGRID) [PMID 22493164]; MOV10 (BioGRID) [PMID 34650049]; MRM3 (BioGRID) [PMID 34650049]; MRPS17 (BioGRID) [PMID 34650049]; MRPS22 (BioGRID) [PMID 34650049]; MRPS27 (BioGRID) [PMID 34650049]; MRPS34 (BioGRID) [PMID 34650049]; MRPS9 (BioGRID) [PMID 34650049]; MSI2 (BioGRID) [PMID 34650049]; MTHFD1 (BioGRID) [PMID 34650049]; MYBBP1A (BioGRID) [PMID 34650049]; MYH10 (BioGRID) [PMID 34650049]; MYH14 (BioGRID) [PMID 34650049]; MYH9 (BioGRID) [PMID 34650049]; MYL1 (BioGRID) [PMID 34650049]; MYL12A (BioGRID) [PMID 34650049]; MYL6 (BioGRID) [PMID 34650049]; MYO1B (BioGRID) [PMID 34650049]; MYO1C (BioGRID) [PMID 34650049]; MYO1D (BioGRID) [PMID 34650049]; MYO6 (BioGRID) [PMID 34650049]; N4BP2L2 (BioGRID) [PMID 34650049]; NACA (BioGRID) [PMID 34650049].
TRIM31 interacts with NAF1 (BioGRID) [PMID 34650049]; NAP1L1 (BioGRID) [PMID 34650049]; NAT10 (BioGRID) [PMID 34650049]; NBPF19 (BioGRID) [PMID 34650049]; NCL (BioGRID) [PMID 34650049]; NDUFA4 (BioGRID) [PMID 34650049]; NLRP3 (BioGRID) [PMID 27929086, 32323100, 32716108]; NOB1 (BioGRID) [PMID 34650049]; NOLC1 (BioGRID) [PMID 34650049]; NONO (BioGRID) [PMID 34650049]; NOP56 (BioGRID) [PMID 34650049]; NPM1 (BioGRID) [PMID 34650049]; NSMCE4A (BioGRID) [PMID 25590999]; NSUN2 (BioGRID) [PMID 34650049]; NUDT16L1 (BioGRID) [PMID 34650049]; NUFIP2 (BioGRID) [PMID 34650049]; NXPE4 (BioGRID) [PMID 34650049]; OTX1 (BioGRID) [PMID 34650049]; PABPC1 (BioGRID) [PMID 34650049]; PABPC4 (BioGRID) [PMID 34650049]; PCBP1 (BioGRID) [PMID 34650049]; PCBP2 (BioGRID) [PMID 34650049]; PCMT1 (BioGRID) [PMID 34650049]; PCNA (BioGRID) [PMID 34650049]; PFN2 (BioGRID) [PMID 34650049].
TRIM31 interacts with PGAM5 (BioGRID) [PMID 34650049]; PGRMC1 (BioGRID) [PMID 34650049]; PHB1 (BioGRID) [PMID 34650049]; PHB2 (BioGRID) [PMID 34650049]; PHF6 (BioGRID) [PMID 34650049]; PHGDH (BioGRID) [PMID 34650049]; PKM (BioGRID) [PMID 34650049]; PLG (BioGRID) [PMID 34650049]; PPP1CC (BioGRID) [PMID 34650049]; PRCC (BioGRID) [PMID 34650049]; PRDX1 (BioGRID) [PMID 34650049]; PRG2 (BioGRID) [PMID 34650049]; PRKAA2 (BioGRID) [PMID 34650049]; PRPF19 (BioGRID) [PMID 34650049]; PRPF40A (BioGRID) [PMID 34650049]; PRPF8 (BioGRID) [PMID 34650049]; PRPS1 (BioGRID) [PMID 34650049]; PTBP1 (BioGRID) [PMID 34650049]; PTEN (BioGRID) [PMID 34650049]; PTPN14 (BioGRID) [PMID 34650049]; PTRH2 (BioGRID) [PMID 34650049]; PURA (BioGRID) [PMID 34650049]; PYGB (BioGRID) [PMID 34650049]; PYGM (BioGRID) [PMID 33961781]; RAB6B (BioGRID) [PMID 34650049].
TRIM31 interacts with RACK1 (BioGRID) [PMID 34650049]; RAN (BioGRID) [PMID 34650049]; RAP1B (BioGRID) [PMID 34650049]; RARA (BioGRID) [PMID 34650049]; RBBP7 (BioGRID) [PMID 34650049]; RBM14 (BioGRID) [PMID 34650049]; RBM7 (BioGRID) [PMID 34650049]; RBMX (BioGRID) [PMID 34650049]; RBMXL1 (BioGRID) [PMID 34650049]; RBPMS (BioGRID) [PMID 34650049]; RBPMS2 (BioGRID) [PMID 34650049]; RC3H2 (BioGRID) [PMID 34650049]; RCC2 (BioGRID) [PMID 34650049]; RCN2 (BioGRID) [PMID 34650049]; RHBDF2 (BioGRID) [PMID 35217669]; RPL10 (BioGRID) [PMID 34650049]; RPL10A (BioGRID) [PMID 34650049]; RPL11 (BioGRID) [PMID 34650049]; RPL12 (BioGRID) [PMID 34650049]; RPL13 (BioGRID) [PMID 34650049]; RPL13A (BioGRID) [PMID 34650049]; RPL14 (BioGRID) [PMID 34650049]; RPL15 (BioGRID) [PMID 34650049]; RPL17 (BioGRID) [PMID 34650049]; RPL18 (BioGRID) [PMID 34650049].
TRIM31 interacts with RPL18A (BioGRID) [PMID 34650049]; RPL19 (BioGRID) [PMID 34650049]; RPL21 (BioGRID) [PMID 34650049]; RPL22 (BioGRID) [PMID 34650049]; RPL23 (BioGRID) [PMID 34650049]; RPL23A (BioGRID) [PMID 34650049]; RPL24 (BioGRID) [PMID 34650049]; RPL26 (BioGRID) [PMID 34650049]; RPL27 (BioGRID) [PMID 34650049]; RPL27A (BioGRID) [PMID 34650049]; RPL28 (BioGRID) [PMID 34650049]; RPL29 (BioGRID) [PMID 34650049]; RPL3 (BioGRID) [PMID 34650049]; RPL30 (BioGRID) [PMID 34650049]; RPL31 (BioGRID) [PMID 34650049]; RPL32 (BioGRID) [PMID 34650049]; RPL34 (BioGRID) [PMID 34650049]; RPL35 (BioGRID) [PMID 34650049]; RPL35A (BioGRID) [PMID 34650049]; RPL36 (BioGRID) [PMID 34650049]; RPL36A (BioGRID) [PMID 34650049]; RPL36AL (BioGRID) [PMID 34650049]; RPL37A (BioGRID) [PMID 34650049]; RPL38 (BioGRID) [PMID 34650049]; RPL4 (BioGRID) [PMID 34650049].
TRIM31 interacts with RPL5 (BioGRID) [PMID 34650049]; RPL6 (BioGRID) [PMID 34650049]; RPL7 (BioGRID) [PMID 34650049]; RPL7A (BioGRID) [PMID 34650049]; RPL8 (BioGRID) [PMID 34650049]; RPL9 (BioGRID) [PMID 34650049]; RPL9P7 (BioGRID) [PMID 34650049]; RPL9P8 (BioGRID) [PMID 34650049]; RPLP0 (BioGRID) [PMID 34650049]; RPLP1 (BioGRID) [PMID 34650049]; RPLP2 (BioGRID) [PMID 34650049]; RPN1 (BioGRID) [PMID 34650049]; RPN2 (BioGRID) [PMID 34650049]; RPS10 (BioGRID) [PMID 34650049]; RPS11 (BioGRID) [PMID 34650049]; RPS12 (BioGRID) [PMID 34650049]; RPS13 (BioGRID) [PMID 34650049]; RPS14 (BioGRID) [PMID 34650049]; RPS15 (BioGRID) [PMID 34650049]; RPS15A (BioGRID) [PMID 34650049]; RPS16 (BioGRID) [PMID 34650049]; RPS17 (BioGRID) [PMID 34650049]; RPS18 (BioGRID) [PMID 34650049]; RPS19 (BioGRID) [PMID 34650049]; RPS2 (BioGRID) [PMID 34650049].
TRIM31 interacts with RPS20 (BioGRID) [PMID 34650049]; RPS21 (BioGRID) [PMID 34650049]; RPS23 (BioGRID) [PMID 34650049]; RPS24 (BioGRID) [PMID 34650049]; RPS25 (BioGRID) [PMID 34650049]; RPS26 (BioGRID) [PMID 34650049]; RPS27 (BioGRID) [PMID 34650049]; RPS27A (BioGRID) [PMID 34650049]; RPS29 (BioGRID) [PMID 34650049]; RPS3 (BioGRID) [PMID 34650049]; RPS3A (BioGRID) [PMID 34650049]; RPS4X (BioGRID) [PMID 34650049]; RPS5 (BioGRID) [PMID 34650049]; RPS6 (BioGRID) [PMID 34650049]; RPS7 (BioGRID) [PMID 34650049]; RPS8 (BioGRID) [PMID 34650049]; RPS9 (BioGRID) [PMID 34650049]; RPSA (BioGRID) [PMID 34650049]; RRP1 (BioGRID) [PMID 34650049]; RRP12 (BioGRID) [PMID 34650049]; RRP1B (BioGRID) [PMID 34650049]; RSL1D1 (BioGRID) [PMID 34650049]; RTCB (BioGRID) [PMID 34650049]; RTRAF (BioGRID) [PMID 34650049]; SEC16A (BioGRID) [PMID 34650049].
TRIM31 interacts with SEC61B (BioGRID) [PMID 34650049]; SERBP1 (BioGRID) [PMID 34650049]; SETD2 (BioGRID) [PMID 34650049]; SF1 (BioGRID) [PMID 34650049]; SF3B1 (BioGRID) [PMID 34650049]; SFPQ (BioGRID) [PMID 34650049]; SH2D4A (BioGRID) [PMID 34650049]; SLC16A1 (BioGRID) [PMID 34650049]; SLC25A3 (BioGRID) [PMID 34650049]; SLC25A5 (BioGRID) [PMID 34650049]; SLC39A7 (BioGRID) [PMID 34650049]; SMN1 (BioGRID) [PMID 34650049]; SMN2 (BioGRID) [PMID 34650049]; SMPDL3B (BioGRID) [PMID 34650049]; SNRNP200 (BioGRID) [PMID 34650049]; SNRNP70 (BioGRID) [PMID 34650049]; SNRPA (BioGRID) [PMID 34650049]; SNRPD1 (BioGRID) [PMID 34650049]; SNRPE (BioGRID) [PMID 34650049]; SNRPN (BioGRID) [PMID 34650049]; SNX9 (BioGRID) [PMID 34650049]; SRSF1 (BioGRID) [PMID 34650049]; SRSF10 (BioGRID) [PMID 34650049]; SRSF2 (BioGRID) [PMID 34650049]; SRSF3 (BioGRID) [PMID 34650049].
TRIM31 interacts with SRSF6 (BioGRID) [PMID 34650049]; SRSF7 (BioGRID) [PMID 34650049]; SRSF9 (BioGRID) [PMID 34650049]; SS18 (BioGRID) [PMID 34650049]; SS18L1 (BioGRID) [PMID 34650049]; SSR4 (BioGRID) [PMID 34650049]; SSX2 (BioGRID) [PMID 34650049]; SSX2B (BioGRID) [PMID 34650049]; STAU1 (BioGRID) [PMID 34650049]; STRBP (BioGRID) [PMID 34650049]; SYK (BioGRID) [PMID 34362877]; SYNCRIP (BioGRID) [PMID 34650049]; TAF15 (BioGRID) [PMID 34650049]; TARDBP (BioGRID) [PMID 34650049]; TCF25 (BioGRID) [PMID 34650049]; TGM2 (BioGRID) [PMID 34650049]; THRAP3 (BioGRID) [PMID 34650049]; TIA1 (BioGRID) [PMID 34650049]; TIAL1 (BioGRID) [PMID 34650049]; TIGAR (BioGRID) [PMID 34218200]; TMA16 (BioGRID) [PMID 34650049]; TMF1 (BioGRID) [PMID 34650049]; TOP1 (BioGRID) [PMID 34650049]; TP53 (BioGRID) [PMID 34650049]; TRA2A (BioGRID) [PMID 34650049].
TRIM31 interacts with TRA2B (BioGRID) [PMID 34650049]; TRAF2 (IntAct/BioGRID/HPRD) [PMID 16189514]; TRAF6 (BioGRID) [PMID 34584221]; TRAJ56 (BioGRID) [PMID 34650049]; TRIM21 (BioGRID) [PMID 34650049]; TRIM23 (BioGRID/HPRD) [PMID 11331580]; TRIM25 (BioGRID) [PMID 34650049]; TRIM27 (IntAct/BioGRID) [PMID 22493164]; TRIM41 (BioGRID) [PMID 34650049]; TSR1 (BioGRID) [PMID 34650049]; TUBA1B (BioGRID) [PMID 34650049]; TUBA1C (BioGRID) [PMID 34650049]; TUBAL3 (BioGRID) [PMID 34650049]; TUBB (BioGRID) [PMID 34650049]; TUBB2A (BioGRID) [PMID 34650049]; TUBB2B (BioGRID) [PMID 34650049]; TUBB3 (BioGRID) [PMID 34650049]; TUBB4A (BioGRID) [PMID 34650049]; TUBB4B (BioGRID) [PMID 34650049]; TUBB8 (BioGRID) [PMID 34650049]; TUFM (BioGRID) [PMID 34650049]; U2AF1 (BioGRID) [PMID 34650049]; U2AF2 (BioGRID) [PMID 34650049]; U2SURP (BioGRID) [PMID 34650049]; UBA52 (BioGRID) [PMID 34650049].
TRIM31 interacts with UBAP2L (BioGRID) [PMID 34650049]; UBB (BioGRID) [PMID 34650049]; UBC (BioGRID) [PMID 34650049]; UBE2D1 (IntAct/BioGRID) [PMID 19549727, 21143188, 27929086, 34016972, 34650049, 35217669]; UBE2D2 (IntAct/BioGRID) [PMID 19549727, 21143188]; UBE2D3 (IntAct/BioGRID) [PMID 19549727, 21143188, 34584221]; UBE2D4 (IntAct/BioGRID) [PMID 19549727]; UBE2E2 (BioGRID) [PMID 21143188]; UBE2K (IntAct/BioGRID) [PMID 19549727, 32296183, 32814053]; UBE2L3 (BioGRID) [PMID 29643511]; UBE2W (IntAct/BioGRID) [PMID 19549727]; UBTF (BioGRID) [PMID 34650049]; UPF1 (BioGRID) [PMID 34650049]; USO1 (BioGRID) [PMID 34650049]; USP18 (BioGRID) [PMID 34016972]; USP47 (BioGRID) [PMID 34650049]; USP7 (BioGRID) [PMID 23105109]; VDAC1 (BioGRID) [PMID 34650049]; WDR87 (BioGRID) [PMID 34650049]; XRCC6 (BioGRID) [PMID 34650049]; YBX1 (BioGRID) [PMID 34650049]; YBX3 (BioGRID) [PMID 34650049]; YLPM1 (BioGRID) [PMID 34650049]; YTHDF1 (BioGRID) [PMID 34650049]; YWHAQ (BioGRID) [PMID 34650049].
TRIM31 interacts with ZCCHC3 (BioGRID) [PMID 34650049]; ZFP36L2 (BioGRID) [PMID 29449217]; ZNF207 (BioGRID) [PMID 34650049]; ZNF326 (BioGRID) [PMID 34650049]; ZNF346 (BioGRID) [PMID 34650049]; ZNF488 (BioGRID) [PMID 34650049]; ZNFX1 (BioGRID) [PMID 34650049]; ZSCAN1 (IntAct/BioGRID) [PMID 20211142].
TRIM31 is in a complex with MAGEA1 (CORUM) [PMID 25590999]; NSMCE4A (CORUM) [PMID 25590999].